Organism: Bos taurus
Source: Gene Ontology annotations
Aspect: molecular function
Evidence codes: IBA biological aspect of ancestor; IEA electronic annotation; ISS sequence or structural similarity

Genes annotated directly (5):
- APLF (aprataxin and PNKP like factor): enables, ISS
- HPF1 (histone PARylation factor 1): enables, IBA
- PARP2 (poly(ADP-ribose) polymerase 2): enables, IEA
- RNF146 (ring finger protein 146): enables, IEA; ISS; IBA
- RNF146A: enables, IEA; ISS; IBA

GO term: poly-ADP-D-ribose binding
Binding to polymeric ADP-D-ribose, a polymer that is composed of poly-ADP-D-ribose units linked through 1,2-glycosidic bonds at the ribose ring.
Identifier: GO:0072572
Synonyms: pADPr binding
Parent terms: is a carbohydrate derivative binding
